Organism: Sus scrofa
Source: Gene Ontology annotations
Aspect: cellular component
Evidence codes: IBA biological aspect of ancestor; IEA electronic annotation

Genes annotated directly (1):
- ODAD3 (outer dynein arm docking complex subunit 3): is active in, IBA

Genes annotated directly: located in, IEA (6):
CROCC, SPAG5, KIF5B, PSEN1, PJVK, KIF5C

GO term: ciliary rootlet
A cytoskeleton-like structure, originating from the basal body at the proximal end of a cilium, and extending proximally toward the cell nucleus. Rootlets are typically 80-100 nm in diameter and contain cross striae distributed at regular intervals of approximately 55-70 nm.
Identifier: GO:0035253
Synonyms: cilial rootlet; cilium rootlet
Parent terms: is a cellular anatomical structure; part of cytoskeleton; part of cilium
